Organism: Homo sapiens
Source: GTRD 20.06 (part 4 of 4)
Method: at least one ChIP-seq meta-cluster of the factor in the promoter, -1000 to +100 bp from the transcription start site

Bound genes, continued:
PTCH1, PTDSS1, PTEN, PTER, PTGER4, PTGES3, PTGES3L, PTGES3L-AARSD1, PTH2R, PTK2, PTK2B, PTK7, PTMA, PTMS, PTOV1, PTPA, PTPDC1, PTPMT1, PTPN11, PTPN12, PTPN14, PTPN21, PTPN23, PTPN23-DT, PTPN5,
PTPN9, PTPRB, PTPRF, PTPRG-AS1, PTPRM, PTPRN, PTPRO, PTPRQ, PTPRZ1, PTRHD1, PTS, PUM1, PUM2, PURA, PURB, PURG, PUS10, PUS7, PVALB, PVT1, PWP1, PWWP2A, PXDN, PXK, PXT1,
PYCARD, PYCR3, PYGL, PYGO2, PYM1, PYROXD2, PZP, QARS1, QDPR, QPCTL, QRICH1, QRSL1, QSOX1, QSOX2, QTMAN, QTRT1, R3HCC1, R3HCC1L, R3HDM2, R3HDM2-DT, RAB10, RAB11B, RAB11B-AS1, RAB11FIP1, RAB11FIP3,
RAB13, RAB14, RAB17, RAB1A, RAB22A, RAB24, RAB27A, RAB27B, RAB28, RAB2A, RAB34, RAB35, RAB37, RAB3A, RAB3B, RAB40B, RAB40C, RAB4A, RAB4A-AS1, RAB5A, RAB8A, RABEP1, RABEP2, RABGAP1L, RABGEF1,
RABGGTB, RABL3, RABL6, RAC2, RACGAP1, RACK1, RAD1, RAD17, RAD21, RAD21-AS1, RAD23A, RAD23B, RAD51AP1, RAD51B, RAD52, RAD54B, RAD9A, RAD9B, RAE1, RAET1E-AS1, RAF1, RAG1, RAI14, RALA, RALB,
RALBP1, RALGAPA1, RALGAPB, RALGDS, RALGPS1, RAMAC, RAN, RANBP17, RANBP3, RANBP3-DT, RANBP6, RANGAP1, RANP9, RAP1A, RAP1B, RAP1GDS1, RAP2C-AS1, RAPGEF1, RAPGEF2, RAPGEF3, RAPGEF6, RAPH1, RARA, RARG, RARS2,
RASA1, RASA2, RASA2-IT1, RASAL2, RASAL2-AS1, RASAL3, RASD1, RASGEF1A, RASGRF1, RASGRP1, RASGRP4, RASIP1, RASL10A, RASL11A, RASL11B, RASSF2, RASSF4, RAVER1, RAX, RB1, RB1-DT, RBAK, RBAK-RBAKDN, RBBP4, RBBP5,
RBBP6, RBBP8, RBM12B, RBM12B-DT, RBM15, RBM15-AS1, RBM18, RBM22, RBM23, RBM25, RBM26, RBM27, RBM27-POU4F3, RBM3, RBM33, RBM33-DT, RBM39, RBM4, RBM42, RBM48, RBM4B, RBM5, RBM7, RBM8A, RBMS3,
RBMS3-AS3, RBMX, RBMX2P1, RBPJ, RBPMS, RBX1, RC3H1, RC3H1-DT, RC3H2, RCAN1, RCAN2, RCC1, RCC2, RCCD1, RCHY1, RCL1, RCN2, RCOR3, RCSD1, RCVRN, RDH11, RDUR, RECQL4, RECQL5, REEP3,
REEP5, REEP6, REG4, REL, REL-DT, RELA, RELB, RELCH, RELT, REPS1, RER1, RERE, RESF1, REST, RETN, RETREG1, RETREG2, REV1, REX1BD, REXO4, REXO5, RFESD, RFK, RFNG, RFPL3,
RFX1, RFX3, RFX5, RFX8, RGL2, RGL4, RGMB, RGS10, RGS12, RGS16, RGS3, RGS5, RGS6, RGS9BP, RHBDD1, RHBDD3, RHBDF1, RHCE, RHEX, RHOA, RHOBTB1, RHOBTB2-AS1, RHOBTB3, RHOC, RHOF,
RHOT1, RIC3-DT, RIC8A, RICTOR, RIF1, RIIAD1, RIMBP2, RIMKLB, RIMOC1, RIMS3, RIN1, RIN2, RINT1, RIOK1, RIOK2, RIOK3, RIOX2, RIPK4, RITA1, RLF, RMDN1, RMDN2, RMDN3, RMI1, RMI2,
RMND5B, RMP24, RMP64, RN7SK, RN7SKP1, RN7SKP103, RN7SKP113, RN7SKP153, RN7SKP202, RN7SKP235, RN7SKP248, RN7SKP256, RN7SKP284, RN7SKP72, RN7SKP9, RN7SKP91, RN7SL125P, RN7SL217P, RN7SL288P, RN7SL299P, RN7SL339P, RN7SL352P, RN7SL356P, RN7SL402P, RN7SL403P,
RN7SL443P, RN7SL471P, RN7SL473P, RN7SL492P, RN7SL49P, RN7SL521P, RN7SL530P, RN7SL553P, RN7SL564P, RN7SL600P, RN7SL618P, RN7SL632P, RN7SL633P, RN7SL635P, RN7SL647P, RN7SL653P, RN7SL664P, RN7SL672P, RN7SL688P, RN7SL692P, RN7SL703P, RN7SL720P, RN7SL76P, RN7SL775P, RN7SL78P,
RN7SL815P, RN7SL832P, RN7SL836P, RN7SL841P, RNA5SP146, RNA5SP152, RNA5SP155, RNA5SP21, RNA5SP228, RNA5SP283, RNA5SP284, RNA5SP302, RNA5SP31, RNA5SP344, RNA5SP349, RNA5SP386, RNA5SP387, RNA5SP390, RNA5SP435, RNA5SP439, RNA5SP469, RNA5SP514, RNA5SP69, RNA5SP70, RNA5SP72,
RNASE11, RNASEH1, RNASEK-C17orf49, RNASET2, RND1, RND3, RNF10, RNF103, RNF103-CHMP3, RNF111, RNF126, RNF130, RNF139, RNF139-DT, RNF14, RNF145, RNF148, RNF150, RNF157, RNF169, RNF170, RNF181, RNF182, RNF185, RNF187,
RNF19A, RNF2, RNF207, RNF212, RNF213, RNF214, RNF220, RNF25, RNF31, RNF34, RNF38, RNF4, RNF41, RNF44, RNF6, RNH1, RNPEP, RNU1-123P, RNU1-132P, RNU12, RNU2-18P, RNU2-30P, RNU2-6P, RNU4-2, RNU4-30P,
RNU4-73P, RNU5F-4P, RNU6-1, RNU6-103P, RNU6-1073P, RNU6-1084P, RNU6-1097P, RNU6-1115P, RNU6-1148P, RNU6-1191P, RNU6-1254P, RNU6-1307P, RNU6-195P, RNU6-2, RNU6-204P, RNU6-205P, RNU6-250P, RNU6-254P, RNU6-287P, RNU6-333P, RNU6-343P, RNU6-377P, RNU6-391P, RNU6-393P, RNU6-418P,
RNU6-483P, RNU6-53P, RNU6-565P, RNU6-613P, RNU6-619P, RNU6-675P, RNU6-681P, RNU6-71P, RNU6-754P, RNU6-797P, RNU6-823P, RNU6-859P, RNU6-866P, RNU6-912P, RNU6-914P, RNU6-918P, RNU6-947P, RNU6-987P, RNU6ATAC24P, RNU6ATAC38P, RNU6ATAC5P, RNU7-107P, RNU7-134P, RNU7-164P, RNU7-195P,
RNU7-19P, RNU7-55P, RNU7-73P, RNU7-74P, RNU7-87P, RNVU1-2, RNVU1-2A, RNY4P34, RO60, ROBO1, ROBO3, ROBO4, ROCK1, ROCK2, ROM1, ROMO1, RP9P, RPA2, RPA3, RPAIN, RPAP1, RPAP2, RPEL1, RPGRIP1L, RPH3A,
RPH3AL, RPIA, RPL10AP11, RPL10L, RPL10P12, RPL10P4, RPL10P8, RPL11, RPL11P2, RPL12, RPL12P45, RPL13, RPL13A, RPL13AP20, RPL13AP3, RPL14, RPL14P6, RPL15, RPL17P44, RPL18, RPL19, RPL19P7, RPL21, RPL21P120, RPL22,
RPL22L1, RPL23, RPL23A, RPL23AP36, RPL23AP79, RPL23P8, RPL24, RPL24P6, RPL26, RPL26P13, RPL26P34, RPL27, RPL27A, RPL28, RPL29, RPL3, RPL30, RPL31P14, RPL31P46, RPL31P60, RPL32, RPL34P21, RPL35, RPL35A, RPL36A,
RPL36AL, RPL36AP27, RPL36P1, RPL37, RPL37A, RPL37A-DT, RPL37P5, RPL4, RPL41, RPL5, RPL5P31, RPL6, RPL6P19, RPL7, RPL7A, RPL7AP27, RPL7AP56, RPL7AP73, RPL7AP78, RPL7L1, RPL7P37, RPL9, RPL9P22, RPLP0P11, RPLP2,
RPN1, RPN2, RPP14, RPP38, RPP38-DT, RPPH1, RPRD1A, RPRD1B, RPRD2, RPS10, RPS10P14, RPS10P6, RPS11, RPS12, RPS12P6, RPS13P3, RPS13P8, RPS14, RPS15A, RPS15AP4, RPS16, RPS17, RPS18, RPS18P3, RPS19,
RPS19BP1, RPS2, RPS24, RPS25, RPS26, RPS26P19, RPS27A, RPS27L, RPS28, RPS29, RPS2P20, RPS3, RPS3A, RPS3AP32, RPS3AP40, RPS4XP12, RPS5P2, RPS5P5, RPS6KA2, RPS6KB2, RPS6P1, RPS6P15, RPS6P8, RPS8, RPS9,
RPSAP14, RPSAP64, RPSAP71, RPTOR, RPUSD3, RRAD, RRAGB, RRAGC, RRAS, RRBP1, RREB1, RRN3, RRN3P1, RRP15, RRP1B, RRP8, RRP9, RRS1, RRS1-DT, RS1, RSAD1, RSBN1L, RSF1, RSL1D1, RSPH14,
RSPRY1, RSRC2, RSRP1, RTCB, RTEL1, RTEL1-TNFRSF6B, RTF1, RTKN, RTKN2, RTN1, RTN4, RTN4IP1, RTP3, RTRAF, RTTN, RUBCN, RUFY1, RUFY2, RUFY4, RUNX1T1, RUNX2, RUNX3, RUSC1, RUSC1-AS1, RUSF1,
RUSF1-DT, RWDD1, RWDD2B, RWDD3, RWDD3-DT, RXRA, RXRB, RXYLT1, RYR3, S100A10, S100A11, S100A2, S100A6, S100P, S100PBP, S1PR5, SACK1F, SACK1G, SACS, SAE1, SAFB, SAFB2, SAGE1, SAMD10, SAMD11,
SAMD13, SAMD14, SAMD4A, SAMD4B, SAMTOR, SANBR, SAP30BP, SAP30BP-AS1, SAR1B, SARAF, SARDH, SARNP, SARS2, SART1, SART3, SASH1, SASS6, SATB1, SATB2, SAXO5, SAXO6, SBNO1, SBNO1-AS1, SBNO2, SBSPON,
SCAANT1, SCAF1, SCAF11, SCAF8, SCAMP3, SCAMP5, SCAND1, SCAND3, SCAND3-AS1, SCAP, SCARA5, SCARB2, SCARNA11, SCEL, SCFD1, SCFD2, SCG5, SCGB1D1, SCGB3A1, SCHIP1, SCIMP, SCLY, SCMH1, SCMH1-DT, SCN1A,
SCN3A, SCN4A, SCN4B, SCN7A, SCNN1A, SCNN1B, SCO2, SCPEP1, SCRIB, SCRN1, SCRN2, SCTR, SCUBE1, SCUBE2, SCYL1, SCYL2, SCYL3, SDAD1, SDCBP2-AS1, SDCCAG8, SDF4, SDHAF1, SDHAF2, SDHB, SDHD,
SDR39U1, SEC11A, SEC13, SEC14L1, SEC14L6, SEC16A, SEC22A, SEC22C, SEC23B, SEC23IP, SEC24A, SEC24C, SEC24D, SEC31A, SEC31B, SEC61B, SEC61G, SECISBP2, SECISBP2L, SEH1L, SEL1L2, SELENBP1, SELENOF, SELENOH, SELENOI,
SELENON, SELENOOLP, SELENOP, SEMA3A, SEMA4A, SEMA4B, SEMA4C, SEMA4D, SEMA5B, SEMA6A-AS1, SENCR, SENP1, SENP5, SENP6, SEPHS2, SEPSECS, SEPTIN11, SEPTIN2, SEPTIN4-AS1, SEPTIN5, SEPTIN8, SEPTIN9, SERBP1, SERF2, SERINC3,
SERINC5, SERP1, SERPINA1, SERPINB5, SERPINE2, SERPINF1, SERTAD2, SERTAD3, SESN1, SET, SETBP1, SETD1B, SETD4, SETD5, SETDB2, SETX, SF1, SF3A1, SF3A2, SF3B1, SF3B2, SF3B3, SF3B6, SFMBT1, SFMBT2,
SFPQ, SFSWAP, SFT2D3, SFTA2, SFXN4, SFXN4P1, SFXN5, SGCA, SGCB, SGF29, SGIP1, SGK1, SGK3, SGMS1, SGSM2, SH2B1, SH2D2A, SH2D3C, SH2D5, SH2D7, SH3BGR, SH3BGRL3, SH3BP2, SH3BP4, SH3BP5-AS1,
SH3BP5L, SH3D19, SH3GL1, SH3GL2, SH3GLB2, SH3PXD2A-AS1, SH3RF2, SH3RF3, SH3TC1, SH3TC2, SH3TC2-DT, SH3YL1, SHANK1, SHANK2-AS3, SHARPIN, SHC1, SHC3, SHC4, SHF, SHISA6, SHISA7, SHKBP1, SHLD1, SHLD2, SHOC2,
SHROOM4, SIAH1, SIGLEC1, SIGLEC12, SIGLEC9, SIGMAR1, SIK2, SIK3, SIL1, SINHCAF, SIPA1, SIPA1L2, SIPA1L3, SIRPG, SIRT1, SIRT2, SIRT7, SIT1, SIVA1, SIX2, SIX4, SIX5, SKA2, SKA3, SKAP1,
SKIDA1, SKOR1, SKP1, SKP2, SLA, SLAIN1, SLC11A2, SLC12A1, SLC12A4, SLC12A5, SLC12A5-AS1, SLC12A8, SLC13A3, SLC14A1, SLC15A1, SLC15A2, SLC15A4, SLC16A10, SLC16A13, SLC16A14, SLC16A3, SLC16A4, SLC19A1, SLC19A2, SLC1A5,
SLC20A1, SLC20A2, SLC22A15, SLC22A2, SLC22A23, SLC22A31, SLC22A4, SLC23A2, SLC24A4, SLC25A10, SLC25A12, SLC25A16, SLC25A22, SLC25A26, SLC25A27, SLC25A28, SLC25A36, SLC25A37, SLC25A39, SLC25A3P1, SLC25A40, SLC25A43, SLC25A44, SLC25A45, SLC25A46,
SLC25A48, SLC25A52, SLC26A7, SLC26A8, SLC26A9, SLC27A1, SLC27A2, SLC27A3, SLC27A5, SLC28A1, SLC29A1, SLC29A2, SLC2A1, SLC2A11, SLC2A4RG, SLC2A6, SLC30A6, SLC30A6-DT, SLC30A6P1, SLC30A9, SLC33A1, SLC33A2, SLC35A1, SLC35A3, SLC35A5,
SLC35B1, SLC35C1, SLC35D1, SLC35E1, SLC35F2, SLC35F4, SLC35F5, SLC35G1, SLC35G2, SLC35H1, SLC36A1, SLC36A4, SLC37A1, SLC37A3, SLC38A10, SLC38A2, SLC38A4-AS1, SLC38A8, SLC39A1, SLC39A11, SLC39A14, SLC39A3, SLC39A4, SLC39A7, SLC39A9,
SLC3A2, SLC40A1, SLC41A1, SLC41A3, SLC43A1, SLC43A3, SLC44A1, SLC44A3, SLC44A3-AS1, SLC44A4, SLC46A1, SLC46A3, SLC48A1, SLC4A11, SLC4A1AP, SLC4A8, SLC50A1, SLC5A1, SLC5A2, SLC5A4, SLC5A4-AS1, SLC5A5, SLC5A6, SLC60A1, SLC60A2-DT,
SLC61A1, SLC66A3, SLC67A1, SLC6A14, SLC6A15, SLC6A17, SLC6A17-AS1, SLC6A20, SLC6A8, SLC7A1, SLC7A11, SLC7A6OS, SLC7A7, SLC9A2, SLC9A5, SLC9D1, SLCO3A1, SLCO4A1, SLCO4A1-AS1, SLCO5A1, SLFN12L, SLFN5, SLIRP, SLIRP-OT1, SLIT2,
SLIT3, SLITRK3, SLITRK5, SLMAP, SLN, SLTM, SLX9, SMAD5, SMAD7, SMAD9, SMAGP, SMARCA2, SMARCA4, SMARCAL1, SMARCC1, SMARCD1, SMARCE1, SMC3, SMC4, SMCHD1, SMCR8, SMDT1, SMG1P1, SMG1P3, SMG5,
SMG6, SMG7, SMG7-AS1, SMG8, SMG9, SMIM10L2B, SMIM12, SMIM14, SMIM14-DT, SMIM15, SMIM19, SMIM29-AS1, SMIM47, SMPD3, SMPD4, SMPD4BP, SMPD4P1, SMPDL3A, SMR3B, SMS, SMTN, SMTNL1, SMUG1, SMURF1, SMYD2,
SMYD3, SMYD4, SNAI2, SNAI3-AS1, SNAP23, SNAP25, SNAP29, SNAPC3, SNAPC4, SNAPIN, SND1, SNHG1, SNHG11, SNHG12, SNHG17, SNHG18, SNHG19, SNHG21, SNHG3, SNHG32, SNHG33, SNHG4, SNHG5, SNHG7, SNORA11B,
SNORA13, SNORA14B, SNORA16A, SNORA21, SNORA31B, SNORA6, SNORA62, SNORA63, SNORA68, SNORA68B, SNORA70G, SNORA70H, SNORA70J, SNORA74, SNORA74D, SNORA77, SNORA7A, SNORD11, SNORD113-9, SNORD116-10, SNORD116-11, SNORD116-17, SNORD118, SNORD12, SNORD12C,
SNORD15A, SNORD15B, SNORD16, SNORD18B, SNORD25, SNORD26, SNORD27, SNORD28, SNORD35B, SNORD3J, SNORD42B, SNORD43, SNORD45C, SNORD48, SNORD55, SNORD59A, SNORD60, SNORD65, SNORD67, SNORD84, SNORD88C, SNORD95, SNORD96A, SNRNP40, SNRNP70,
SNRPA, SNRPB, SNRPB2, SNRPD1, SNRPD2, SNRPD3, SNRPE, SNRPF, SNRPF-DT, SNTB1, SNTG2, SNUPN, SNX10, SNX10-AS1, SNX11, SNX12, SNX13, SNX15, SNX16, SNX17, SNX2, SNX20, SNX21, SNX27, SNX29,
SNX3, SNX30, SNX30-DT, SNX33, SNX4, SNX5, SNX8, SOCS2, SOCS4, SOCS5, SOD2, SOHLH2, SON, SORBS1, SORBS3, SORL1, SOS1, SOST, SOX12, SOX18, SOX2-OT, SOX30, SOX5, SP1, SP100,
SP3, SPACA6, SPACDR, SPAG4, SPAG5, SPAG7, SPAG9, SPARC, SPART, SPART-AS1, SPATA1, SPATA13, SPATA17, SPATA21, SPATA6, SPATS2, SPATS2L, SPCS1, SPCS2, SPDYA, SPECC1, SPECC1-DT, SPEG, SPEM2, SPEN,
SPESP1, SPG11, SPHK2, SPIDR, SPIN1, SPIN2B, SPIN3, SPINT2, SPMIP3, SPMIP8, SPOCK1, SPON2, SPPL2B, SPRED1, SPRED2, SPRED3, SPRR2G, SPRTN, SPRY1, SPRY2, SPRY4, SPRYD4, SPSB1, SPSB4, SPTAN1,
SPTB, SPTBN1, SPTBN4, SPTBN5, SPTSSB, SQLE, SQLE-DT, SQOR, SQSTM1, SRCAP, SRCAP-AS1, SRCIN1, SREBF1, SREK1, SREK1IP1, SRGAP3, SRM, SRP14-DT, SRP14P2, SRP54, SRP68, SRP72, SRP9, SRPK1, SRPRA,
SRPRB, SRRM1, SRRM2, SRRT, SRSF1, SRSF11, SRSF2, SRSF3, SRSF4, SRSF5, SRSF6, SRSF7, SS18, SSB, SSBP3, SSBP4, SSC5D, SSH1, SSR3, SSR4, SSRP1, SSTR1, SSU72, SSU72-AS1, ST13P12,
ST18, ST20, ST20-MTHFS, ST3GAL3, ST3GAL4, ST3GAL6, ST6GAL1, ST6GAL2, ST6GALNAC1, ST6GALNAC4, ST6GALNAC6, ST7L, ST8SIA5, STAC, STAC3, STAG1-DT, STAG2, STAG3, STAG3L3, STAM, STAM-DT, STAM2, STAMBP, STAP2, STARD10,
STARD3, STARD3NL, STARD4, STARD4-AS1, STARD6, STAT1, STAT2, STAT4-AS1, STAT5A, STAT6, STAU1, STAU2, STC2, STIL, STIM1, STIM2, STIM2-AS1, STIMATE, STIMATE-MUSTN1, STING1, STIP1, STK10, STK11, STK11IP, STK16,
STK17B, STK24, STK25, STK3, STK33, STK38L, STK40, STMN3, STMN4, STMP1, STN1, STOM, STOML2, STON1, STON1-GTF2A1L, STON2, STPG1, STRA6, STRADA, STRADB, STRBP, STRIP1, STRN3, STRN4, STUB1,
STUB1-DT, STX10, STX16, STX16-NPEPL1, STX18, STX18-AS1, STX1A, STX3, STX5, STX5-DT, STXBP5-AS1, STXBP5L, STYX, STYXL1, SUCLA2, SUCLA2-AS1, SUCLG2, SUCLG2-DT, SUCO, SUFU, SUGP1, SUGT1, SUGT1-DT, SUGT1P1, SUGT1P3,
SULF1, SULF2, SULT4A1, SULT6B1, SUMF2, SUMO2, SUMO2P13, SUN1, SUN2, SUN3, SUPT3H, SUPT4H1, SUPT5H, SUPT6H, SURF2, SVIP, SVOPL, SWI5, SWT1, SYBU, SYCE2, SYDE1, SYF2, SYMPK, SYN3,
SYNC, SYNCRIP, SYNE1, SYNE2, SYNE3, SYNGAP1, SYNGR1, SYNGR4, SYNJ2, SYNJ2BP, SYNJ2BP-COX16, SYNPO2L-AS1, SYNRG, SYP, SYPL1P2, SYT16, SYT17, SYT5, SYTL1, SYTL2, SYVN1, SZRD1, TAB1, TACC3, TACO1,
TADA2A, TADA2B, TAF10, TAF15, TAF1A, TAF2, TAF4, TAF6, TAF8, TAF9, TAFA2, TAFA3, TAFAZZIN, TAGLN, TALDO1, TANGO6, TANK, TAOK1, TAOK2, TAPBPL, TAPT1, TARDBP, TARS1, TARS2, TARS3,
TAS1R1, TAS2R6P, TASOR, TASOR2, TASP1, TATDN1, TAX1BP1-AS1, TBC1D1, TBC1D12, TBC1D13, TBC1D14, TBC1D16, TBC1D17, TBC1D19, TBC1D2, TBC1D21, TBC1D22B, TBC1D24, TBC1D2B, TBC1D5, TBC1D8, TBC1D9B, TBCC, TBCD, TBCEL,
TBL2, TBL3, TBPL1, TBX15, TBX19, TBX20, TBX21, TBX3, TBX5, TBX6, TBXAS1, TCAF1, TCEA2, TCEANC2, TCERG1L, TCF12, TCF3, TCHP, TCIRG1, TCL1A, TCOF1, TCP11L1, TCTN1, TDO2, TDP1,
TDRD3, TEAD1-AS1, TEAD4, TEC, TECPR2, TECRP2, TEDC1, TEKT1, TEKT3, TELO2, TEN1, TEN1-CDK3, TENM3, TENM4, TENM4-AS1, TENT2, TENT4A, TENT5A, TENT5C, TEP1, TERF1, TERF2, TES, TET1, TET2,
TEX10, TEX2, TEX264, TEX38, TEX41, TEX53, TEX54, TEX55, TF, TFAM, TFB1M, TFCP2, TFDP1, TFPT, TFRC, TG, TGFB1I1, TGFB3, TGFBI, TGFBR3, TGFBR3L, TGFBRAP1, TGIF1, TGIF2, TGIF2-RAB5IF,
TGM4, TGM6, TGOLN2, TGS1, TH2LCRR, THAP1, THAP10, THAP11, THAP12P10, THAP12P8, THAP2, THAP4, THAP5, THAP6, THAP7, THAP7-AS1, THAP9, THAP9-AS1, THBS1, THBS3, THBS3-AS1, THBS4, THEM6, THNSL1, THNSL2,
THOC1, THOC2, THOC5, THOC7, THOP1, THRB, THRIL, THSD4, THSD7B, THTPA, THUMPD2, THUMPD3-AS1, TIA1, TIAL1, TIAM2, TIFA, TIGD1, TIGD4, TILRLS, TIMCC, TIMM17B, TIMM22, TIMM44, TIMM50, TIMM9,
TIMMDC1, TINAG, TINF2, TIPE2, TIPIN, TJP2, TK2, TKFC, TLCD1, TLCD3A, TLDC2, TLE1, TLE1-DT, TLE3, TLE4, TLE5, TLK1, TLK2, TLL2, TLN2, TM2D1, TM2D2, TM2D3, TM4SF1, TM4SF1-AS1,
TM4SF19-AS1, TM6SF1, TM7SF3, TM9SF2, TM9SF3, TM9SF4, TMBIM1, TMBIM4, TMC1, TMC4, TMC5, TMC6, TMC8, TMCO4, TMCO5A, TMCO6, TMED1, TMED2, TMED3, TMED4, TMED7, TMED7-TICAM2, TMED9, TMEFF2, TMEM101,
TMEM106B, TMEM107, TMEM109, TMEM11, TMEM11-DT, TMEM116, TMEM117, TMEM120A, TMEM123, TMEM126A, TMEM126B, TMEM128, TMEM129, TMEM131, TMEM134, TMEM135, TMEM138, TMEM140, TMEM143, TMEM14A, TMEM154, TMEM167A, TMEM167B, TMEM168, TMEM170B,
TMEM175, TMEM179B, TMEM18, TMEM18-DT, TMEM183A, TMEM184A, TMEM187, TMEM198, TMEM200B, TMEM200C, TMEM216, TMEM217, TMEM220, TMEM220-AS1, TMEM222, TMEM223, TMEM230, TMEM231, TMEM232, TMEM238, TMEM242, TMEM245, TMEM248, TMEM248P1, TMEM25,
TMEM250, TMEM254, TMEM259, TMEM263, TMEM266, TMEM267, TMEM268, TMEM269, TMEM277P, TMEM30A-DT, TMEM33, TMEM35B, TMEM37, TMEM39A, TMEM41A, TMEM41B, TMEM43, TMEM44, TMEM50B, TMEM51, TMEM59, TMEM62, TMEM63A, TMEM63B, TMEM64,
TMEM65, TMEM67, TMEM69, TMEM70, TMEM79, TMEM80, TMEM87A, TMEM8B, TMEM91, TMEM94, TMEM9B, TMOD3, TMPO, TMPPE, TMPRSS13, TMPRSS4, TMPRSS7, TMPRSS9, TMTC1, TMUB2, TMX1, TMX2, TMX2-CTNND1, TMX3, TMX4,
TNC, TNFAIP3, TNFRSF10A, TNFRSF10A-DT, TNFRSF10C, TNFRSF11B, TNFRSF18, TNFRSF1A, TNFRSF25, TNFRSF8, TNIK, TNIP1, TNIP2, TNIP3, TNK1, TNK2, TNKS2, TNKS2-DT, TNNC2, TNNI1, TNNI3, TNNT1, TNNT2, TNPO1, TNPO2,
TNPO3, TNRC18, TNRC6A, TNRC6B, TNRC6C, TNS1, TNS2, TNS2-AS1, TNS3, TNS4, TNXB, TOB1, TOB1-AS1, TOB2, TOE1, TOGARAM2, TOLLIP, TOMM40L, TOMM5, TOMM6, TOMM7, TONSL, TOP2B, TOP3A, TOP3B,
TOP6BL, TOPORS, TOR1A, TOR1AIP1, TOR3A, TOX-DT, TOX3, TP53, TP53BP1, TP53BP2, TP53I13, TP53I3, TP53RK, TP53TG5, TPCN1, TPD52L2, TPGS1, TPGS2, TPI1P2, TPM1, TPM3, TPM4, TPPP2, TPPP3, TPR,
TPRA1, TPRG1, TPRKB, TPRKBP2, TRA2A, TRABD, TRADD, TRAF1, TRAF3IP2, TRAF3IP2-AS1, TRAF3IP3, TRAF6, TRAF7, TRAJ18, TRAJ39, TRAJ7, TRAK1, TRAM1, TRAP1, TRAPPC12, TRAPPC2B, TRAPPC2L, TRAPPC4, TRAPPC8, TRAPPC9,
TRAV13-1, TRBV11-3, TRBV4-2, TRBV6-8, TRBV8-1, TRERF1, TREX1, TRGV1, TRHDE, TRIB1, TRIB2, TRIB3, TRIM15, TRIM2, TRIM25, TRIM26, TRIM27, TRIM28, TRIM34, TRIM35, TRIM37, TRIM39, TRIM40, TRIM41, TRIM5,
TRIM62, TRIM65, TRIM67, TRIM68, TRIM7, TRIM72, TRIO, TRIP10, TRIP11, TRIP12, TRIP4, TRIP6, TRIR, TRIT1, TRMT11, TRMT112, TRMT13, TRMT44, TRMT61A, TRMT9B, TRMU, TROAP, TRPC4AP, TRPC5OS, TRPM1,
TRPM2, TRPM8, TRPT1, TRPV1, TRPV2, TRPV3, TRPV5, TRUB1, TRUB2, TSACC, TSC1, TSC2, TSC22D1, TSC22D1-AS1, TSEN15, TSEN34, TSEN54, TSG101, TSLIG1, TSLIG2, TSLIG3B, TSLIG3C, TSLP, TSN, TSNAX,
TSNAX-DISC1, TSNAX-DT, TSNAXIP1, TSPAN10, TSPAN15, TSPAN2, TSPAN31, TSPAN33, TSPOAP1, TSPYL2, TSSC4, TSSK5P, TSSK6, TSTD2, TTBK1, TTBK2, TTC1, TTC12, TTC13, TTC17, TTC23, TTC27, TTC31, TTC36, TTC36-AS1,
TTC38, TTC39C-AS1, TTC7A, TTC7B, TTC9, TTC9-DT, TTC9C, TTI1, TTK, TTLL11, TTLL4, TTLL9, TTN, TTYH2, TUBA1A, TUBA1B, TUBA1C, TUBA3D, TUBA3E, TUBA4A, TUBA4B, TUBA8, TUBAP10, TUBB2A, TUBB3,
TUBB4B, TUBB4BP1, TUBB4BP6, TUBB6P1, TUBGCP2, TUBGCP3, TUBGCP4, TUBGCP5, TUBGCP6, TUFM, TUG1, TULP4, TUT4, TUT7, TVP23B, TWF2, TWF2-DT, TXLNA, TXLNB, TXLNG, TXN, TXN2, TXNDC12, TXNDC15, TXNDC16,
TXNDC17, TXNDC5, TXNIP, TXNL1, TXNL4B, TXNRD1, TXNRD2, TYK2, TYRO3, TYW2, TYW3, TYW5, TZMP1, U2AF1L4, U2SURP, U47924.1, U62317.2, U62317.3, UACA, UBA2, UBA3, UBA52, UBAC2, UBAC2-AS1, UBAP1,
UBAP2, UBAP2L, UBASH3A, UBC, UBE2B, UBE2D2, UBE2D3, UBE2D4, UBE2E1, UBE2G2, UBE2H, UBE2I-AS1, UBE2J2, UBE2L3, UBE2M, UBE2N, UBE2Q1, UBE2R2, UBE2S, UBE2V1, UBE2V2, UBE2W, UBE2WP1, UBE2Z, UBE3A,
UBE3B, UBE3D, UBE4B, UBIAD1, UBLCP1, UBN1, UBN2, UBOX5, UBP1, UBQLN1, UBQLN1-AS1, UBQLN3, UBR7, UBTD1, UBTF, UBXN11, UBXN2A, UBXN4, UBXN6, UCA1, UCHL1-DT, UCHL5, UCK2, UCKL1, UCN2,
UCP2, UCP3, UEVLD, UFC1, UFD1, UFSP2, UGP2, UGT1A9, UGT8, UHMK1, UHRF2, UIMC1, ULK4, UMODL1, UNC13B, UNC13C, UNC13D, UNC45A, UNC50, UNK, UPF1, UPF3A, UPK3A, UPP1, UPP2,
UPRT, UQCC1, UQCR10, UQCR11, UQCRB-AS1, UQCRBP2, UQCRC1, UQCRC2, UQCRFS1-DT, UQCRH, UQCRHP1, URAD, URAHP, URGCP, URGCP-MRPS24, UROD, UROS, USB1, USE1, USF1, USF2, USF3, USP1, USP10, USP11,
USP13, USP15, USP19, USP2, USP2-AS1, USP21, USP22, USP24, USP28, USP3, USP30, USP33, USP34, USP36, USP38, USP38-DT, USP39, USP4, USP40, USP43, USP44, USP46-DT, USP47, USP48, USP54,
USP6NL-AS1, USP7, USPL1, UTP11, UTP23, UTP25, UTP4, UTS2B, UVSSA, UXS1, VAC14, VAMP1, VAMP8, VANGL1, VAPA, VAPB, VARS1, VARS2, VASP, VAT1, Vault-3, VAV3, VAX1, VBP1, VCP,
VCPIP1, VCPKMT, VDAC1P13, VDAC2, VEGFA, VEPH1, VESTAR, VEZF1, VEZT, VGLL4, VIL1, VIM, VIM-AS1, VIPAS39, VIPR1, VIRMA, VIRMA-DT, VKORC1, VLDLR-AS1, VMA12, VMA22, VMAC, VMP1, VPS11, VPS13A,
VPS13A-AS1, VPS13B, VPS13B-DT, VPS13D, VPS26B, VPS26C, VPS28, VPS29, VPS33A, VPS33B, VPS33B-DT, VPS35, VPS35L, VPS37C, VPS39, VPS45, VPS4A, VPS51, VPS52, VPS54, VPS72, VPS8, VPS9D1, VRK2, VSNL1,
VTI1B, VTRNA1-2, VTRNA2-1, VWA1, VWA3B, VWA5B2, VWA8-AS1, WAC, WAPL, WAPL-DT, WARS2, WARS2-AS1, WASF2, WASH3P, WASHC4, WASL, WBP1, WBP11, WBP2, WBP4, WDCP, WDFY3, WDFY3-AS2, WDHD1, WDR1,
WDR11, WDR12, WDR19, WDR26, WDR27, WDR3, WDR33, WDR35-DT, WDR37, WDR4, WDR43, WDR44, WDR45B, WDR48, WDR54, WDR59, WDR5B, WDR7, WDR73, WDR74, WDR75, WDR76, WDR81, WDR82, WDR83,
WDR89, WDR90, WDR91, WDTC1, WFDC1, WFDC2, WIPF1, WIPF2, WIZ, WNK1, WNK2, WNT5A-AS1, WNT5B, WNT6, WNT7A, WNT7B, WRAP53, WRNIP1, WSB1, WSCD1, WSCD2, WT1-AS, WTAP, WWC1, WWC2-AS1,
WWOX, WWP2, WWTR1, WWTR1-AS1, XAB2, XAF1, XAGE5, XDH, XIAP, XKR6, XKR7, XNDC1N, XPNPEP3, XPO1, XPO4, XPO6, XPO7, XRCC4, XRCC6, XRN2, XRRA1, XTBD1, XXYLT1, XYLT1, YAE1,
YAE1-DT, YAP1, YAP1-DT, YARS1, YBEY, YBX1, YBX3, YEATS2, YIF1B, YIPF3, YIPF4, YIPF6, YJU2B, YPEL1, YPEL2, YPEL4, YPEL5, YTHDC1, YTHDF3, YWHAE, YWHAH-AS1, YWHAZ, YY1, YY1AP1, Y_RNA,
Z93241.1, Z95114.4, Z97205.2, Z97652.1, ZACN, ZAP70, ZBED1, ZBED11, ZBED3-AS1, ZBED5, ZBED5-AS1, ZBED6, ZBP1, ZBTB10, ZBTB11, ZBTB11-AS1, ZBTB14, ZBTB17, ZBTB20, ZBTB22, ZBTB25, ZBTB26, ZBTB35, ZBTB37, ZBTB38,
ZBTB4, ZBTB41, ZBTB44, ZBTB44-DT, ZBTB45, ZBTB47, ZBTB5, ZC2HC1C, ZC3H11A, ZC3H18, ZC3H4, ZC3H6, ZC3H7A, ZC3HC1, ZCCHC17, ZCCHC2, ZCCHC4, ZCCHC8, ZCRB1, ZDHHC1, ZDHHC14, ZDHHC16, ZDHHC17, ZDHHC20P1, ZDHHC20P2,
ZDHHC21, ZDHHC23, ZDHHC3, ZDHHC4, ZDHHC5, ZDHHC8, ZEB1, ZEB1-AS1, ZEB2, ZEB2-AS1, ZER1, ZFAND1, ZFAND2AP2, ZFAND2B, ZFAND3, ZFAND4, ZFAS1, ZFAT, ZFC3H1, ZFHX2, ZFHX3-AS1, ZFHX4, ZFP1, ZFP30, ZFP36L1,
ZFP36L2, ZFP62, ZFP64, ZFP69, ZFP91, ZFPM2, ZFR, ZFTRAF1, ZFX, ZFYVE16, ZFYVE9, ZGPAT, ZGRF1, ZHX1, ZHX1-C8orf76, ZHX2, ZIC1, ZIC4, ZIC5, ZKSCAN1, ZKSCAN2, ZKSCAN2-DT, ZKSCAN3, ZKSCAN4, ZKSCAN8,
ZMAT1, ZMAT2, ZMAT4, ZMAT5, ZMIZ1, ZMIZ2, ZMPSTE24, ZMYM1, ZMYM2, ZMYM4, ZMYM5, ZMYND11, ZMYND12, ZMYND19, ZMYND8, ZNF100, ZNF106, ZNF121, ZNF134, ZNF14, ZNF143, ZNF143-AS1, ZNF146, ZNF148, ZNF16,
ZNF165, ZNF174, ZNF175, ZNF18, ZNF180, ZNF181, ZNF2, ZNF217, ZNF219, ZNF22-AS1, ZNF221, ZNF224, ZNF225-AS1, ZNF226, ZNF227, ZNF23, ZNF232-AS1, ZNF235, ZNF236, ZNF236-DT, ZNF248, ZNF25, ZNF25-DT, ZNF254, ZNF260,
ZNF263, ZNF264, ZNF266, ZNF271P, ZNF274, ZNF276, ZNF276-AS1, ZNF277, ZNF280D, ZNF282, ZNF284, ZNF286A, ZNF300, ZNF302, ZNF318, ZNF319, ZNF32, ZNF326, ZNF329, ZNF334, ZNF335, ZNF337, ZNF337-AS1, ZNF341, ZNF341-AS1,
ZNF343, ZNF346, ZNF35, ZNF350-AS1, ZNF383, ZNF384, ZNF394, ZNF395, ZNF398, ZNF408, ZNF41, ZNF418, ZNF419, ZNF420, ZNF43, ZNF431, ZNF432, ZNF438, ZNF442, ZNF460, ZNF462, ZNF484, ZNF486, ZNF487, ZNF491,
ZNF493, ZNF496, ZNF497, ZNF500, ZNF503, ZNF503-AS1, ZNF503-AS2, ZNF506, ZNF510, ZNF511, ZNF511-PRAP1, ZNF514, ZNF516, ZNF518A, ZNF519P4, ZNF524, ZNF529, ZNF532, ZNF544, ZNF546, ZNF547, ZNF548, ZNF554, ZNF557, ZNF560,
ZNF561, ZNF561-AS1, ZNF562, ZNF563, ZNF564, ZNF565, ZNF566, ZNF57, ZNF571-AS1, ZNF572, ZNF573, ZNF574, ZNF579, ZNF580, ZNF581, ZNF582, ZNF582-DT, ZNF583, ZNF585B, ZNF586, ZNF587B, ZNF592, ZNF593OS, ZNF594, ZNF594-DT,
ZNF606, ZNF606-AS1, ZNF608, ZNF610, ZNF613, ZNF614, ZNF615, ZNF619, ZNF621, ZNF622, ZNF623, ZNF625, ZNF629, ZNF638, ZNF639, ZNF644, ZNF646, ZNF648, ZNF649, ZNF653, ZNF658, ZNF667, ZNF668, ZNF670, ZNF670-ZNF695,
ZNF671, ZNF672, ZNF675, ZNF677, ZNF682, ZNF684, ZNF687-AS1, ZNF688, ZNF689, ZNF691, ZNF691-DT, ZNF692, ZNF692-DT, ZNF702P, ZNF703, ZNF706, ZNF708, ZNF710, ZNF714, ZNF721, ZNF730, ZNF735, ZNF736, ZNF738, ZNF74,
ZNF740, ZNF750, ZNF764, ZNF770, ZNF774, ZNF776, ZNF785, ZNF786, ZNF789, ZNF79, ZNF790, ZNF800, ZNF804B, ZNF814, ZNF826P, ZNF827, ZNF829, ZNF830, ZNF843, ZNF85, ZNF853, ZNF875, ZNF876P, ZNF98, ZNFX1,
ZNHIT1, ZNHIT3, ZNNT1, ZNRF2, ZP1, ZPLD1, ZRANB2, ZRANB2-DT, ZSCAN20, ZSCAN25, ZSCAN26, ZSCAN29, ZSCAN30, ZSCAN31, ZSCAN32, ZSCAN5A, ZSCAN5A-AS1, ZSWIM3, ZSWIM8-AS1, ZWILCH, ZWINT, ZXDB, ZXDC, ZYXP1, ZZEF1,
ZZZ3

Factor: INO80 (INO80 complex ATPase subunit)
